PMC8571097-41588 2021 941 MOESM3 ESM.xlsx-Supplementary Table 2-Supplementary Table 2 List Of KMT2A Fusion Oncoprotein Target Genes In Each Sample KMT2A
Homo sapiens, Enrichr library Rummagene transcription factors

Study: PMC8571097
Set type: gene sets mined from supplementary tables of open-access papers
Resource: https://rummagene.com/

Genes (324):
ABHD17B, ADAM10, ADAMTS19, ADCY9, ADGRG6, ADGRL2, AFF1, AGAP1, AHI1, AHR, AKT3, AMD1, ANKRD29, ANO6, ANP32A, ANP32CP, ANTXR2, ANXA2R, APOLD1, ARHGAP11A, ARHGEF10, ARID1B, ARID2, ARID5B, ARPP21,
ASF1A, ASPM, ATP8B4, BABAM2, BACH2, BAZ1A, BAZ2B, BCAT1, BCL11A, BCL2, BMI1, BUB3, CACNA2D1, CAMK2D, CCDC146, CCN2, CCNH, CCPG1, CD69, CDC40, CDC5L, CDCA7, CDK13, CDK14, CDK19,
CDK6, CDKN1B, CDKN2C, CELF2, CFAP251, CHD2, CHD9, CHST12, CHSY1, CLEC12A, CLEC2D, CLEC9A, CNOT6L, COL19A1, COMMD3, COMMD3-BMI1, COX18, COX20, COX8C, CPEB2, CPNE8, CRADD, CXCR4, DACH1, DBX1,
DDX47, DDX6, DENND1B, DLEU7, DNAI4, DNAJC1, DNTT, DOCK8, DRC8, DYNLT5, EBF1, EEF1B2, EGLN1, EIF4E3, ELF1, EMB, ERG, ETV6, EVI2A, EVI2B, EVI5, FAF1, FAM169A, FCGR1A, FCGR1BP,
FGD4, FGL2, FLT3, FOXC1, FOXP1, FUT4, GEN1, GFI1, GMDS, GNAQ, GPR27, GUCY1A1, H1-4, H2AC4, H2AC8, H2BC11, H2BC13, H2BC18, H2BC5, HDAC4, HDAC9, HECTD1, HERC2, HGF, HHEX,
HIPK3, HIVEP2, HMGA2, HMMR, HMX2, HMX3, HNRNPU, HOXA1, HOXA10, HOXA11, HOXA2, HOXA3, HOXA7, HOXA9, IFT80, IGF1R, IGF2BP2, IKZF1, IL12RB2, INPP4B, INSIG2, IPMK, IRAG2, IRAK1BP1, IRF2BP2,
ITGB8, JMJD1C, KBTBD11, KIF11, KLRC1, KLRC4, KLRC4-KLRK1, KLRK1, KMT2E, LAMP5, LEF1, LGR5, LIPC, LMO2, LRRC8C, MACROH2A1, MAP3K1, MAP3K13, MAP3K20, MAT2B, MBNL1, MCM9, MED13L, MEF2C, MEIS1,
MGARP, MIER1, MLLT10, MMRN1, MND1, MPPED2, MSI2, MYB, MYO6, N4BP2, NAA15, NDUFC1, NDUFS1, NEGR1, NEIL3, NEK7, NF1, NIPA2, NIPBL, NKAIN2, NKX2-3, NOTCH2, NPAS3, NR3C1, NRIP1,
NT5C2, NUDCD2, ORC1, P2RY1, PAN3, PARP8, PAX5, PBX3, PCDH10, PCDH9, PCNX1, PCNX4, PDCD6IP, PDE4D, PHIP, PHLPP1, PIERCE2, PIGK, PITX1, PIWIL4, PLAC8, POLR1F, PPP1R3G, PPP2R5C, PPP3CC,
PPP3R1, PRDM8, PRKACB, PRKCZ, PROK2, PROM1, PRPF38A, PRSS12, PTEN, PTPRC, PTPRK, PTPRN2, PTPRR, RBMS1, REEP3, RHOBTB3, RMND5A, RNASEH2B, RNF111, RNF220, ROBO2, RREB1, RSRC1, RUNX1, RUNX2,
SAMSN1, SATB1, SCAF11, SEMA3A, SENP6, SGIP1, SHOC1, SHOX2, SKAP2, SKIDA1, SLC38A1, SMAD1, SMAD9, SMARCA2, SMC4, SMC6, SMYD3, SNCA, SNTG2, SNX10, SNX13, SOCS2, SOX4, SP4, SPAG6,
SSBP2, SSPN, STAG1, SUPT3H, SYDE2, TAPT1, TASL, TAX1BP1, TBC1D5, TCF12, TCF4, TENT5A, TGFBR2, THSD7A, TLK1, TMEM267, TMSB4X, TNPO1, TOP2B, TRA2B, TRAPPC12, TRHDE, TRIM13, TRPS1, TSPAN8,
UBASH3B, UBE2J1, UGT3A1, UGT3A2, UNC5C, UNC79, WASF1, WBP4, WDFY1, WHAMM, WNK1, YBEY, ZC3H12C, ZCCHC2, ZCCHC7, ZEB2, ZFP36L2, ZFX, ZMYND11, ZMYND8, ZNF217, ZNF280D, ZNF521, ZNF532
